Transcription factor: OSR1 (odd-skipped related transcription factor 1)
Species: Homo sapiens
Database: ChEA3 tissue library, upper GI
Content: genes co-expressed with the factor in samples of this tissue

Co-expressed genes (300):
GCM2, NXT1P1, NDUFB4P1, RPL9P31, CTD-3066C23.1, RPA4, MYL12BP2, SLC25A39P1, DDO, RP11-417L14.1, EEF1A1P36, RP11-1042B17.2, YWHAZP6, CNTN6, KRTAP5-4, PAMR1, RP11-457M11.6, C14orf93, RP11-781E19.1, ADAMTS5, PTX3, RP11-156G14.6, MAP10, POSTN, CCR10,
RPL32P26, VWDE, GPATCH2, ZCCHC8, RP11-302I18.1, COL11A1, RPL23AP43, SLC14A2, RP11-543P15.1, PROX2, UQCRBP1, NKX3-2, PCOLCE2, YY2, SLIT2, RP1-228P16.1, CPLX3, ADAMTS3, GABRB2, CSTPP1, RBBP5, NPIPB6, NCK1, MEST, MAMSTR,
BCHE, GSTM5, ATOH8, RPS3AP12, NFIB, TMEM81, KCNA4, AC020983.5, ATP1B2, C6orf89, ANGPT1, PGBD1, SIAH3, RP11-534L20.4, SPHK2, RP11-762H8.2, ATF4P4, OFD1, ELL, NFKBIZ, PSMC1P5, NRK, RRAS2, SLC22A7, RASL11B,
ARFGAP2, LHFPL6, KLHL20, TMPRSS7, RP11-477G18.1, MARCKS, DNLZ, CHKB-CPT1B, PDGFRB, TENM3, TWIST2, LRRC14, CPAMD8, DAQB-143M3.10, ZNF41, MTG1, SPRYD4, SLC35A3, RP11-822E23.6, MAK, STAMBPL1, HTRA2, FAP, RP11-20O24.1, VNN2,
BEAN1, RCBTB2, SPDYE17, ZNF503, CFAP97, KCNG2, ACO1, RPRM, NDUFAF3, NFIC, RNGTT, ZNF546, SYN3, KCTD9, BARX1, HACD4, HIF1AN, TPBG, TIMM13, NFIA, MGP, AC073610.5, NSUN6, CDO1, DAB1,
CEBPZ, MCC, MTATP6P2, AC005086.2, HNRNPA3P3, CDK4P1, TMEM134, ZC2HC1A, GAREM2, NAA20, TMEM74, ANKRD29, AKAP7, SUPT20H, CTD-2542C24.2, RP5-1136G2.1, ZNF48, AC009965.1, KCNN1, F2R, UTP23, SPDYE20P, RPL9P5, CLCNKA, AP000620.1,
PIEZO2, RP11-136C24.1, SCRN2, ST8SIA2, IQGAP2, ALCAM, DYM, IPO7P2, GABRG2, SLC26A4, SNRPGP8, TIMM22, NUCLEOLINP1, TCF7L1, RPL34P21, BBX, SH3YL1, SLIRP-OT1, ALDH1A2, QRSL1, SIRT3, RP1-182O16.1, ADARB2, PPP4R1L, PRR32,
PMF1-BGLAP, RP3-417G15.1, RASIP1, JMJD7, PISD, KB-1683C8.1, PRMT7, RP11-1023L17.1, RP11-144L1.8, NEMP2, PPP4R2, CDIP1, C1orf21, LRRC37A5P, PCCA, FSTL1, PRL, SCART1, RPL35P3, RP11-467M13.3, RPS6P16, RRM2B, IL11RA, MRPL28, ITGA10,
SLC22A25, CC2D2A, RP11-453N18.1, AGO4, RP11-305M3.2, RCN1, INKA1, CRTAP, MAP1LC3C, RYR3, ZNF625, ZNF667, ASB8, AC016894.1, PANK4, RP11-848G14.5, IRF2BP1, STX4, CASS4, ERGIC2, HELZ, PMS2CL, SORCS2, PHEX, TDH,
ZNF516, NPW, GGACT, HMGCL, GPR83, SOCS3, POLR2E, TMEM234, GAPDHP73, ZNF627, SMYD3, RAD51B, MTND4P15, MZT2B, AP5S1, ATP6V1C1, BPTF, COMMD4, RPL26L1, RPS12, IL16, CACNA1D, ZSCAN31, EIF1AX, SLC25A15,
IGHVII-44-3, SETD2, SUCO, CARNMT1, RTKN, GIMAP1, CNN3, SUPV3L1, PCDH10, DHRS3, CTSK, FAM171B, PCDHGC3, LIPE, CASKIN2, EFHC2, PLSCR4, SGCD, NKX6-1, MLANA, APOBEC3F, RHOT1, OR11A1, CXXC5, CES4A,
PRKN, ASPRV1, CISH, ADAMTS6, PILRA, SIPA1L1, EMSY, AL354828.2, COL1A1, PLEKHA8, RPS6KA6, PES1P2, SRFBP1, BIVM, PLAT, CDON, CFAP44, TTI2, RP11-213G2.3, TOR1AIP1, KRTAP9-6, SGCB, RP11-383G10.3, DNAJC1, PLRG1
